Gene list: AOB, mitral cell layer
Species: Mus musculus (genes given as human orthologs)
Database: Harmonizome dataset Allen Brain Atlas Adult Mouse Brain Tissue Gene Expression Profiles
Set type: tissue
Association: gene-tissue associations by differential expression of gene across tissues
Measurement: gene expression by in situ hybridization

High expression (1452):
BPTF, ACIN1, DESI1, CLCN1, MNT, STX1B, TOP2B, ZNRF1, FGF12, SLC35G6, KDM6B, HNRNPH1, ZMIZ2, WIZ, CDIN1, FOXN4, ZNF583, PRIMPOL, DENND5B, ANO6, ZKSCAN3, SP2, KIF2A, CPA6, DCLK2,
SYMPK, CAPN6, RAP2A, CLCN3, PCDHB8, TEX38, SLC12A6, SARNP, ANKRD23, FAM171B, TAFA3, TAB1, C11orf96, APC, EID2B, SMARCAD1, ABR, GRIP2, BRMS1, H1-3, EYA3, CNNM4, SH3BP4, EVI5, NUP107,
TSHZ1, TET1, C8A, UBALD1, GNG4, HEATR5B, ZDHHC24, RASSF8, NRROS, RASA1, CNTNAP3, GAPT, H2BC4, METTL2A, EML5, SYVN1, KCNB2, MALT1, HDAC5, CACNA1C, RAC2, ART1, GALNTL6, GPRC5B, CBY1,
NDNF, RASA2, IREB2, CIMAP1C, RB1, FOS, CACNA1H, REV1, USF2, PACSIN2, CIC, WDR20, GTF2A1, RUNX1T1, ARID1A, AFG2A, SLC9A9, ZNF146, IGSF3, ZNF335, PCDHA10, PPP1R16B, ADRA1A, SLC12A9, NEIL1,
NRIP3, RRAGD, KCNH5, GRB2, CEP20, KHDRBS1, CDK13, SERINC5, PCDHGA9, CDK12, ZEB1, SRRM4, ATXN3, HMGN1, SIPA1L1, SBF2, PCDHGA10, TEPSIN, ZDHHC17, SIM2, STOX2, FAF2, MKNK2, DLGAP4, SLF2,
ABHD13, B9D2, TTYH3, IST1, PCDHA9, GAREM1, H2AC25, DLG2, CPNE4, NAA25, AMIGO1, ZSWIM9, DSCAML1, TEX35, SYNPR, DPP6, MED26, INHBA, NAT10, ZNF704, MEIS2, CAMK2B, PROKR2, PCDHGA1, HCN3,
IPO13, ADAMTS19, NUP93, MGA, UFL1, PHF21A, CCDC88A, SOX4, PAX2, SP8, GRIA2, VSIG2, CSDC2, SIAH2, ARF5, ZEB2, PURB, LAMA3, KIF2B, PANX1, RAD17, ABT1, BATF2, ZNF469, GCDH,
DNMT1, SCGN, HAT1, ABL2, BTAF1, CTBS, KANK3, CDS1, SNAI3, ANKLE2, SLCO5A1, SLC22A16, INSYN2A, LMNB2, TCP11L2, CCDC12, CSNK1A1, TAF15, GID4, JAK2, NFXL1, PLPPR5, CELF2, PCDHA7, MYBPHL,
PLEKHA5, SFI1, HOXA3, DUSP14, TBX21, LGR6, ACVR2B, PTPRO, YTHDC1, ZNF202, PPFIBP1, UGGT2, ZP1, ADAMTS5, PITPNM3, PRP4K, NPHP1, PCDHGA11, LCA5, PLEKHA2, MSL1, TMCO6, TXLNB, AKAP8L, INCENP,
QRFP, ZDHHC13, SYNGAP1, CCDC57, CACNA1D, GMEB2, TTPAL, FASTKD3, DACT1, USP6NL, TRIM33, PHF6, HSF1, ITGA1, PPM1J, LHX9, ZNF608, SMC3, KCND1, SLC25A19, ZFTA, DOT1L, PPP1R26, LRCH2, SMAP1,
ACKR2, ZFAT, ITGAV, CCSAP, MPP2, GPSM1, NUP214, PLEKHA1, ZNF512B, FAM184A, MAN2C1, KMT2C, PPP3CC, PTGES, PIWIL2, ACVR1, PALM, PPM1E, SRSF2, KIAA0513, SOST, ZNF516, CEP170, RAB11FIP4, CLCN7,
STXBP6, SLC2A12, INTS10, MAP6D1, RAB8A, CACNA1E, CAMSAP3, RASA3, OSBP, MED23, CACNG5, PTPRN, DLL1, TENT4B, C11orf52, ZFP1, CIAO2A, UHRF2, ZNF287, PROP1, TJP1, SYT10, TIMM44, KLHL3, METAP1D,
LRRC7, BMP2K, TRDN, MAP2K1, FILIP1L, BCL2L13, PCBP3, NET1, TSPOAP1, KDM3A, FMN2, C1QTNF12, KCNK5, CPM, GRM8, ZNF799, ISOC1, VAV2, PLCG1, NUP85, ZNF292, KCNF1, DPP10, MAPKAPK3, SYNGR4,
SAFB2, KLF3, YBX1, TRADD, HACD2, C2CD5, CMKLR1, DCX, UBE2D3, SNTG2, RINT1, ROBO2, ARX, MCL1, DCAKD, CEP89, FDXACB1, FXN, LRCH4, KIAA0753, NSD2, B4GALT2, YPEL4, NPAS4, ALG8,
PTEN, FAM20C, MXD3, BCLAF3, FMO3, ZNF445, SMARCE1, CHST4, CETN1, KIF26A, CCDC169, HOXC8, GARIN5B, ZNF266, CTBP2, RNF216, BICRA, ADCY8, STK38L, RFC2, WDR19, ZNF205, ZNF827, PCDHB5, MAP3K1,
NUP133, ULK1, CACNB3, INO80, ZNF3, MACROD2, SRSF10, NR1I2, IQCC, PTPRK, TRIM44, CLVS1, PPP4R2, CNIH4, MED13, PHF2, PLP2, KCNH3, FCHSD1, CNPPD1, ERVFRD-1, SPATA32, IFT27, H2AC4, SEC14L1,
VPS37B, PRMT2IP, C1QTNF4, NTN3, NUMA1, DNAJB5, NPFFR2, PTP4A1, SALL1, RUSC1, TCF12, TMEM253, SFPQ, NFATC1, PSRC1, TP63, ALX4, DNAH11, SSPN, ACTL7A, ADGRB1, KCNV1, ACSM4, GRAMD2A, EOMES,
CNN3, SEC14L2, SKIC3, RSAD1, CPNE6, VPS9D1, ARHGEF17, NAV1, CAMK1, CDC42EP3, NMB, ZC3H11A, CDHR1, GPR61, TMEM39B, PCDHA6, OR10V1, EPC1, BTG2, ENDOV, KYAT1, PEX26, DUSP9, LTBR, TBX19,
VWDE, PKHD1L1, NOP14, ITGB8, UBE2E3, MAPKBP1, CD22, ZFP36L2, TMEM91, PCED1A, CPA2, MYO1G, RAP1B, CGGBP1, TNPO1, CHRNA10, CHD3, HIVEP2, ASTE1, HTR7, RHOQ, PEX11A, MSL2, PDLIM7, COL23A1,
RGR, ZBTB7C, WDFY1, MAMDC2, IFT140, ANKRD42, AIG1, KCNJ3, CARNMT1, ZBTB5, KRT75, HEYL, ZNF32, DMRTC2, FEZ1, ARHGEF11, RBM44, SERTAD4, SESTD1, RBM20, TERB2, CPSF4, TCHP, PTGR1, NCAPG2,
SLC25A53, MAB21L3, DLG1, CARMIL1, CD200R1L, PCDHGA5, OTOP2, GAPVD1, SPTBN4, ITGA6, TLNRD1, SLFN12L, RHBDL3, CHST14, RIOX1, ADAMTS7, LRRC30, FCRLA, E2F8, TXNDC16, GABRA5, IFFO1, ZNF236, ATP6V1G3, TCF23,
SAG, GAD1, PYCR1, NKAP, CRMP1, LATS1, RLF, KAT6A, OTOP1, BRCC3, URM1, GRIK3, ATP11C, RADIL, EIF2AK4, ATP4B, GCNT1, PDE4DIP, PBX3, ELF3, DRG1, COL24A1, RAD51C, RRM2B, CDC42SE1,
MCMDC2, PAN3, ZDHHC19, TRAFD1, TSLIG3A, UBALD2, LRRC55, UBD, MYF6, SUN1, LOC728763, DPPA2, IL1RN, CHRM2, TMEM243, DNAL4, TNFAIP8, NUP153, SNW1, BAMBI, ALG10, C4orf17, TNKS2, CLN6, STKLD1,
SH3TC1, ZC3H7B, SOS2, RNF223, SPATA46, SCGB3A2, HBP1, DMAC1, CDK2AP2, CASK, TEX44, TPH1, CSN3, USP27X, LGR5, HPSE, AEBP2, ZBTB12, GP1BA, STEAP3, ZNF777, MARK3, PM20D1, H2BC17, SHKBP1,
PI16, TCOF1, MED13L, PLEKHH2, CIB1, DRC7, FBXO43, LUC7L3, PHIP, RTBDN, C16orf46, BRD2, PFKP, TGM6, SP3, LGSN, ZNF276, ZNF775, DDX20, FYB1, RNF41, CNOT9, PHKA1, ACTR5, SMYD1,
GHDC, SNX7, CENPB, TAS2R13, HIRA, SMARCD1, PCIF1, CABP2, SLX9, KLF11, MAZ, UBA7, SOX12, SLC7A8, HUS1, KY, RBM15, GPRIN1, GNRH1, TRIM24, C3orf18, SKA2, GLI1, ASIC1, IGFBP1,
PLCB2, INPP5J, JPH2, PRSS27, PCDHGA4, FERD3L, ABCA12, MYCBP, NICN1, SIAH1, XRCC3, TNF, TRPM7, LRP2, RSBN1, NFATC2, PIRT, ASAP2, GNAI3, DUS3L, HOMER2, BMPR1A, CASP3, LRFN3, CYP8B1,
OIP5, ZNF646, GLYCTK, PRR16, MIDN, COX7A1, FLVCR2, C11orf24, SEMA3A, DCAF17, NAIF1, LIN7C, NANOS1, ENPP1, LYPLAL1, SLFN5, CHST11, PAX6, TNIP3, TMEM71, PRR29, NMUR1, MS4A13, NCOA5, SFMBT1,
ARHGAP6, GDF1, PIP4K2A, GNAI1, SFTPA1, MTO1, KLHL30, MXD4, ZBTB43, CNBP, LALBA, TADA3, ENTPD8, MAT2A, TASOR, ZAR1, DFFB, SIK2, PIK3CB, EFCAB5, YES1, OVCA2, ZBTB44, SEC24C, AASDHPPT,
TCTN2, PSCA, FURIN, TBL1X, RMP64, CYP20A1, OR4D6, NCF4, DDX6, BTBD7, CCDC33, INTS6, MAIP1, MAP7, RASA4, DLGAP1, CHRNG, ZNF787, CLCA2, MGMT, SGF29, GMIP, XYLB, KDM6A, ZDHHC18,
MEX3D, FSTL5, RASL11B, SLC6A17, ZC3H4, ELFN1, EDC4, NECTIN1, DSC1, MOB3C, DMGDH, AMELY, HS1BP3, PPP1R18, LPCAT1, CXorf66, TEX264, UBP1, TBC1D22B, CENPE, PNN, PHC2, TSGA10, LRRC2, POGK,
EHD2, TOB2, ATN1, SEBOX, PABPN1, C1orf56, CNPY1, HNRNPA2B1, POU3F4, IL1RAPL1, GATA5, BCL11A, SALL3, A4GNT, NR4A1, CBLL1, IRF4, VSIG4, ARK2C, FCGR1A, STK40, TAS2R31, ATP2B4, HNRNPAB, TMEM181,
INPPL1, ZNF322, PDE6H, PIM1, ZC4H2, RSPH6A, NPR1, FAM163B, GARIN2, DYNLT1, MGME1, HSPA12B, TET2, GUCY2F, OR2V2, ANKFN1, AP3D1, GALNT4, SCUBE1, PRSS36, HDDC3, ARGLU1, ADAM33, BBIP1, CHODL,
TIAM1, PPIL4, SYBU, RPTOR, ZNF710, OXSM, UNK, GIPR, GSE1, KDM5C, TNRC6B, OR8D4, HECTD4, USP12, CBLIF, PEBP4, STK39, LGR4, ZCCHC8, SNX24, PNRC1, MORN4, COMMD10, IL6, PTDSS2,
PELP1, ZNF560, PICK1, RHPN2, BLOC1S3, KIF6, BRINP2, LPO, CEP85, SENP1, CRX, CGAS, TLL2, LARP7, CTDSP1, PATL1, ATXN7, CIRBP, KBTBD12, VPS37D, ZBTB40, BRPF3, ZBTB41, EDNRB, RETREG3,
POMT1, POLD3, FOSB, TMEM236, HDAC9, ADGRE1, JAM2, SOX9, AGBL2, C6orf120, PCDHGA8, KDELR2, SLC25A40, CHRNA3, OXTR, UBE2E2, CCNT2, WASF1, MBD6, RBM12B, EBNA1BP2, FGF4, ANAPC11, CLIC4, YIPF1,
SH3BGRL2, QKI, CYP4F2, KBTBD11, SLC12A1, IBTK, RAPGEFL1, VAMP3, LRRC63, IL20RB, TLR1, CNKSR1, OPHN1, ZNF316, TTC8, HADH, ATAD2, SLC9A5, SCAP, PCDHGB4, SYK, SLC17A5, RBFOX2, JMJD6, IGLON5,
DISP3, SOBP, PPIC, ARHGAP33, PCDHA4, PLEK, PRPH, GNA14, PLIN1, FSCN3, INS, PLEKHM3, HNRNPR, RNF212, USP43, CD37, KCTD20, KLHL20, HNRNPM, PPP1R3C, CDCA8, ZDHHC21, SPATA31G1, SP4, MMP25,
PPT2, TOR2A, CEACAM19, LOC102723899, LAS1L, FKBP7, PHF10, SMIM7, STAT5B, OR10P1, ING4, CRPPA, FAM219B, PRKG1, ARNT, FNDC7, PATJ, ABRAXAS1, DECR1, PSPC1, LIPH, HCN4, FST, SARM1, TMC2,
STXBP3, C19orf67, ZNF638, PNPLA1, KCNK6, HNRNPH3, MYOG, APOLD1, FAM124A, ATXN7L2, PTPN9, SLC1A3, GLIPR1L2, TP73, GCM1, CD300A, SMARCA4, SOCS5, DLX1, INTS14, PPDPF, CHERP, SMAD9, CHD8, PRCC,
OTX1, CLDN4, TATDN2, TBX4, NOTCH2, ADAM21, SRCAP, TRIML1, NEK8, ZNF148, DTX3, GPR141, TRIM6, ARHGAP31, SREBF1, NBEAL2, KRT36, TOP1, SNRNP40, CYP27B1, FER1L5, CARD6, FABP1, EXTL1, MCUB,
DUSP5, DMRT1, SLC16A2, CHST15, CKM, ZNF235, XPOT, TNIK, HHEX, SHISA7, GCFC2, BDKRB1, SH2B2, DDX17, PKN2, MAP7D1, SEMA6C, A3GALT2, PPFIA1, JUP, FCER1A, MAB21L4, PSME4, PXYLP1, EPHA3,
PCDH20, KLHL7, SLC22A3, ZFP37, MED20, SETDB2, TIAL1, OPCML, DPEP2, DPP4, GABRB3, PHC1, DMRTA1, SOX30, MAPKAPK5, MTMR1, ARL2BP, IL1B, PHPT1, FASTKD2, OR11A1, XPR1, PPP6R1, LCOR, SHANK2,
PHF3, ATF1, KRT39, SCAMP2, STK10, EFNA4, EYA1, BAG5, CHCT1, LIMA1, TCFL5, DEUP1, PRDM1, PRCP, CACNG2, PROK2, RNF7, ITSN2, ZSWIM6, ADGRF2P, RNASEL, MBTPS2, ARG2, FAM89A, NR6A1,
GRB14, C6orf118, GDPD5, PIK3IP1, TNXB, CIT, HOXC13, FPR2, IL36B, TRPC4, GPR149, TSPEAR, SMARCAL1, TNFRSF8, TLCD3B, ELL, GTF2IRD1, BBS1, PURG, EVI2B, TMEM150B, LILRB3, TBC1D21, TMA7, CCNL1,
SPMIP10, BEND7, ACOT9, ANKRD6, EIF3E, SDR42E1, KCTD2, MTFR1L, PTPRZ1, ZWILCH, LONRF3, C11orf58, PNISR, KBTBD7, PCF11, SNRNP200, PRDM4, TLR2, LPAR6, BTG1, ELFN2, BARD1, CCAR1, LYG2, BUB1B,
PUSL1, TRAT1, TP53INP2, UQCRQ, MITF, KCNJ4, XRN1, GLCE, MDH1B, C1orf53, SEC14L3, CDC6, TMC8, LOC100506944, GNGT1, PLEKHO1, BMS1, DIO3, GPR174, UBQLN3, CHMP2B, RINL, ZNF668, SLC25A27, ERAS,
C18orf54, SYT6, SULT1B1, PPEF1, TRARG1, UBQLN4, VGLL3, DNMT3B, CALB2, NKAPL, GLDC, TEX2, ASIC4, E2F7, UBE2W, KCND3, ETFDH, TWNK, TRAPPC3L, CEMIP2, TRAF4, FBXL14, AZGP1, GP6, NFAT5,
ATP10A, TREM1, NAALADL2, SYF2, ELP6, LHFPL3, ZNF407, KLK9, NEUROD2, CHSY1, SPMIP5, MS4A2, MYBL2, PADI1, GRM4, EDN2, ARFGAP1, RNF146, FGD1, SMAD4, MED22, KCNQ1, PIP5K1C, NOBOX, EPO,
IGFBP5, ATP6V0D2, ZNF319, PPP1R3G, FXR2, DOLPP1, NUP98, DLX6, CHSY3, HEY2, LOC101929469, NUMB, GRIK5, EHBP1, OSBPL3, INSM1, YIPF7, ANKRD45, TMEM131L, TMEM35A, CD177, MTPAP, PSORS1C2, NCKAP5, SEMA3C,
PARP6, VIPR2, POLR2A, H2AC15, PTPDC1, ANKRD34C, HOXB5, HMBOX1, LIN54, TRIO, GPR156, MCM3AP, HNRNPLL, ADGRG1, RFX2, EHMT1, HSD17B14, PER1, CD19, PSME2, HELZ, BCL6, CRHR1, SCYL2, MYORG,
MFGE8, CYP1A2, IL25, HIRIP3, HOXA10, LLPH, AIMP1, RAI2, CNRIP1, GOLGA1, NUP54, DLX2, TMEM131, HOXD12, CD2, ABCG1, NUBPL, FAM135A, SMAD7, EIF1AD, AMIGO2, ACR, SAP130, C17orf75, DUOXA2,
CSE1L, DGKD, KCTD19, LYSMD4, CFAP69, LRP8, ZFP36L1, CD40LG, AGBL5, ETV4, ASTN1, CLK4, FGD3, RNF24, MND1, PIGS, DCUN1D3, SNAPC2, VAMP7, DHX32, SLC27A1, ZNF672, TMEM151A, SNAI1, KAT2A,
CASP16P, SEC22A, NKAIN1, SLFNL1, BMP10, ORC2, ZDHHC16, SLC22A14, ZMYM1, CDHR5, HOXB9, PAPOLG, KPNB1, GUCY2D, SIRT4, LCN6, PRPF18, FABP6, RXFP4, SLC38A9, NOM1, DDX19A, AUTS2, TXK, PUM2,
CLIP4, HNRNPL, TANC2, TGIF2, DISP1, RRP1B, TMEM220, KRT4, STXBP2, ORC4, ESRP1, TMEM120A, FSTL4, CES5A, MMS19, BPIFB6, ITFG2, EEA1, BAG4, ACTL6A, SUCO, CDH17, PDLIM5, PCDHB15, IRF2BPL,
LHFPL6, PCDHGA12, SIX2, TRIM26, ZNF664, GRXCR1, SUGP2, CCDC134, FUT2, ERI1, JDP2, OOSP2, GNGT2, FBXL7, KCNA4, BRWD1, HELB, MLLT6, ADGRG2, DMRT2, LRBA, INTS2, CR2, GYPC, PCCB,
SENP7, ISX, SCX, STX2, CDKN2A, AADACL4, SLC16A8, ZC3H3, RSPO3, TNFRSF19, RAD23B, RAB3B, BPIFA2, ZNF503, BBS5, ZKSCAN5, ALKBH5, C5orf47, DLGAP3, RGL1, RBMX, ASPH, MPHOSPH10, CIRSR, TMOD1,
DRC5, PRDM16, TSC2, DHX40, CD70, TEX46, JAKMIP2, BRPF1, CXCL14, PLA2G2E, MAGEA11, GPR34, TMEM234, RNF169, WDR48, ZNF780B, NRG2, NGRN, STX6, BMP1, REM2, ABCD3, UBTF, TSTD2, CASC3,
MRPL3, SYT17

Low expression (176):
OPN1SW, PRORP, IL17B, GNPAT, MUS81, ENTREP1, HMCES, INTS9, SHISA2, KLF7, ZNF593, COMMD5, FOXL1, YWHAB, ARHGAP17, NTRK1, GNG3, USP25, VWA1, STMN3, EIF4A3, IKZF1, RTP2, ZSCAN22, MKI67,
PTPMT1, DPH6, OR7C2, SMARCA2, SST, CRAT, MAPK10, NR3C1, CREB3L3, FZR1, RANBP6, SPINT1, TMED4, MRPS35, RNH1, RPP40, CTSB, HOXD9, ZNF346, HDAC8, FGL1, HOXC9, DBNL, ZNF263, GTF3C2,
SLC35B2, SIX1, SLC25A11, NDN, CRLF2, ABHD14B, F2R, GAS6, CYP26B1, NEXN, RHBDD1, DBT, ELMOD1, PCYOX1, MMAA, CMTM4, PUM3, SYT13, ZNF665, STMN4, MYO1C, ATP5PO, BMAL1, ZFYVE19, SCNN1G,
REEP5, NDUFC2, ATP5MC1, ZNF565, SATB1, ETS1, CNR1, KDM4D, TNFRSF12A, ENTPD1, MFSD6, KCTD10, RIPPLY3, SLC18A1, NR1D1, TRIM28, ATP5IF1, PVALB, PLIN5, CLDN9, HOXD8, TRIM42, MIF, KIFC2, KLC2,
PIGY, E2F6, CHD2, GAS1, HIGD1B, RAN, GPR108, HGH1, OR52D1, TBCB, ASPG, PRKN, KIF15, EMC3, PNPO, C4orf33, TSC22D4, CHRNA4, STK32A, HCRTR1, CD1D, MSMO1, SYT3, ACSL1, FGF13,
HSPB7, INSL6, GBP2, PTCHD3, SFN, MAPK9, MPND, GNB2, APMAP, SPACA7, SLC35A5, RBMS1, ANKRD65, ANKRD33, CABP7, SYNGR3, NLRC4, PPA1, TSPAN13, HUNK, ATP5MC3, SLC39A14, OR6N1, LMBR1L, POU2AF1,
SEPTIN5, BLOC1S1, VDAC3, MRPL35, ANXA9, TRIM2, RNF144B, WASHC1, TOP3B, ZNF341, DGKQ, AJUBA, RPL26, RELA, TMEM219, MRPS31, ABCA3, TAPT1, RBM38, ADAMTS2, E2F1, RABGEF1, HECTD2, EEF2, LRRC52,
ACTR2
